HOXC11 (homeobox C11)
Homo sapiens, ChEA3 tissue library, brain

Content: genes co-expressed with the factor in samples of this tissue

Co-expressed genes (300):
HOXC10, TACSTD2, LAD1, CLDN3, C1orf116, TAGLN2, KRT7, KRT8P18, AC234582.1, PKP3, KRT80, SFN, RP11-443P15.2, IRAK1, HOXD10, LAMB3, KRT19, EHF, CALML5, ST14, AREG, EVPL, HOXD11, NKX2-8, PRR15L,
HOXC13, G6PD, C19orf33, MGP, MT1B, ITPR3, SBNO2, MST1R, TRIM29, AZGP1, PKM, TM4SF1, S100A16, GJB3, PRAME, MSLN, CTAGE8, EIF3B, PLEKHG4, MYEOV, ADAM15, PSMA8, GPRC5A, XXBAC-BPG246D15.9, C11orf86,
HOXD13, BHLHA15, S100A14, SLC4A2, PFN1, HLA-C, KCNN4, SACK1H, RHOD, SRXN1, EHBP1L1, PPAN-P2RY11, CLDN7, FAM90A3, MUC1, ELF5, S100A11, SQOR, KRT23, HDGF, GJD3, CBLC, MB, PLP2, IGLV1-50,
PERM1, RP13-1032I1.10, EIF5A, TMEM238, CDKN2A, TFCP2L1, PRSS22, MUC5B, LRRC59, SLPI, GAL, KRTAP2-3, NQO1, PIEZO1, NIBAN2, AKR1C7P, MYO1C, RAVER1, CRACR2B, FLII, ACTN4, PXN, CLDN4, HOXC12, EPS8L2,
SQSTM1, SLC7A5, SECTM1, VARS1, P4HB, ZBTB7B, HCG4P7, RBBP8NL, S100A2, SHC1, OSMR, ABCC3, MAGEB4, FOSL1, ALDH3B2, KLK5, BCL9L, CSF1, SEMA4B, INTS1, TXNRD1, HOXD12, OFD1P1Y, AC234582.2, MRPS33P3,
KRT16, HLA-A, GRB7, STXBP2, MUC16, HORMAD1, ASPH, CD151, LCN2, TICAM1, CERS2, TCIRG1, KRT14, PKP1, DLX4, HMGA1P5, ARHGEF5, GRN, EPHX1, ARPC1B, AKR1C3, GIPC1, ITGA3, HOXD9, TRIM47,
S100A10, IL24, SLCO1B3, EPCAM, XAGE1A, B3GNT3, TRNP1, ICAM1, RUNX3, CTSD, FAM90A4P, FMOD, FGFBP1, LSR, KDF1, PDZK1IP1, EIF4G1, AKR1B10, MISP, PLEKHN1, OBP2B, SDC1, ETS1, MLNR, KRT5,
FOXI1, AC093162.5, AQP5, ZG16B, MFSD6L, MCIDAS, CLUH, LALBA, PI3, PITX1, HMGA1, VIPR2, NCLN, CAPN2, GANAB, AKR1C2, CAVIN1, NFKB2, SPDEF, VEGFA, KRT16P2, TAP2, ELF3, TGFB1, RPS2P5,
ZYX, OSGIN1, PYGL, LY6K, CDA, FERMT1, SEC61A1, ARHGDIA, CYBA, ADGRE5, PTX4, YKT6, GAGE13, RP11-298A10.2, PERP, FXYD5, ARHGEF1, SIX2, SCGB3A1, NAMPT, NBEAL2, PPP1R14B, RP11-573D15.1, TLX1, GNB2,
RHOF, FCGBP, EFHD2, SERPINA3, MSLNL, ALDOA, C1QC, SLC52A2, LAPTM5, DUX4L9, MT2A, LMNB2, S100A6, TMCO4, DENND2D, QSOX1, IMPDH1, RRBP1, TGM2, MELTF, PLOD3, APH1A, TMEM54, DPP9, RAB25,
MYOF, KRT6B, C1QB, CST6, KLF5, CLCA2, HMOX1, MSN, TNFAIP2, SPINT1, CTB-102L5.4, KRT87P, S1PR4, KDELR2, PRAC2, MFGE8, CTSZ, PLAU, CD74, GAPDH, AKT1, HLA-DRB1, TTC24, KRT81, P2RY2,
KRT32, RUFY4, LARGE2, HOXA10, TSPO, STEAP3, ARSH, TNFRSF12A, TLN1, RARG, SLC25A39, S100P, RP11-350J20.9, C1QA, NPLOC4, DSG2, F11R, ALDH3A1, MGAT4B, RP4-668E10.2, CAPN1, TREML3P, RPL8, TJP3, ZMYND15
